# MXD4 (MAX dimerization protein 4)

Organism: Homo sapiens
Source: ChEA3 tissue library, heart
Content: genes co-expressed with the factor in samples of this tissue

Co-expressed genes (300):
DGCR2, GLB1, RAB35, FXYD5, PTGS1, U2AF2, SPTLC1, METTL13, VPS37C, ARFGAP2, WDR55, OAZ1, KIAA0513, SLC38A10, GGA3, SAP30BP, DCTN1, AP2A1, SLC44A2, HEXIM1, RNF123, FLAD1, ADAMTSL2, TXLNA, ANKRD13C,
NFIX, UBE2V2, RABAC1, ZNF764, LMF2, DRG1, SYDE1, SDF4, SAMHD1, NAGLU, TRAM1, B4GALT7, CENPO, MTCO1P53, RPF2, RBCK1, TMEM115, VASN, EHD2, FAM110A, TRADD, ZNF69, CHPF, KCNH1, TBC1D9B,
BAIAP2L1, POLD1, SLC22A2, SFSWAP, NUAK2, HNF1A, AC005336.5, SLIT2, ZNF169, C1orf210, MXRA8, RPS6KA4, PTMAP5, UBE3D, CD226, FTH1P11, NUMBL, IRF2, IRAK1, PPA2, PTMAP2, OSBPL5, SNX33, SPRN, PCYT1B,
LGALS1, MGAT4B, P4HB, ARSA, TMEM250, SLC25A45, INF2, SRD5A3, VKORC1, PLOD1, RNPEP, MTRNR2L5, RHOC, ZFPM2, NADK, AP5Z1, MAN2B1, ZNF668, YIF1A, FRMD8, B3GNT9, ST6GAL2, MAN1B1, RIC8A, FBLN2,
SLC35C1, PNPLA6, CD68, CD99, YDJC, LOXL1, SSH3, LZTR1, SELENOM, CALHM2, TAL1, DGKQ, SCAMP4, TAX1BP3, TBC1D10A, IDUA, PLXNB2, LY6E, BOK, CTIF, EFEMP2, S100A3, SLC52A2, PLOD3, TIMP1,
TSPO, RETREG2, GRN, KDM5C, HPS1, GPR137, QSOX1, CDT1, LRFN3, NHLRC4, PLPPR2, ATP13A1, MPG, B4GALT5, CANT1, MAN2B2, SP3, PIP5K1C, HSPG2, TPRA1, SCARF2, ANKRD40, MVP, PMM2, MARVELD1,
GALNS, SLC35B2, G6PD, EVA1B, NCDN, AP2S1, AKT1S1, CERCAM, BSDC1, STAT6, EHD1, BLOC1S3, FAM20C, TMSB10, LRP5, JOSD2, CLEC11A, ATF1, PMM1, DDX49, COPB2, TSPAN4, RUFY1, SFXN3, XPO5,
PCNX3, SMPD2, PHLDA3, SGSH, NUDT18, PHETA2, RFNG, COL6A2, UNC93B1, NCLN, CARD19, CDC42EP5, SHC1, LMAN2, NAGPA, GMPPA, TMEM184B, MRC2, USP20, SMPD1, GPR108, RCN3, CDC42EP1, TNFRSF1A, FAM53A,
SLC45A1, GHDC, CDIPT, IP6K1, SIDT2, TM9SF1, CDK5, LRP10, ZFPL1, HPS6, LAMB1, PRAF2, CLSTN1, CORO1B, B3GAT3, CYBA, MOGS, RAB3A, CHMP1A, CYB561D2, IMPDH1, SLC2A10, TBC1D10B, NIBAN2, ZNHIT1,
YKT6, NECAP2, MICAL1, CAVIN3, RPS6KA2, SNAPC2, UBE2Z, GPX1, CYB561D1, RAB11FIP5, SNX17, DDOST, TMEM150A, ZMIZ1, PEPD, GIPC1, TMED9, CAVIN1, RRBP1, SPHK2, SUMF2, TADA3, APMAP, FKBP10, ZFYVE1,
CLCN7, IGFBP4, B4GALT2, PML, ALG12, RAC2, PGLS, CCM2, SLC66A1, EXT2, CGRRF1, CEP170B, LSS, TPD52L2, TRAM2, HDAC7, LDLRAP1, SH3BP5L, NXPH4, ARFIP2, IQSEC2, ECE1, COLGALT1, GNA11, LTBR,
ZNF469, EMILIN1, ATF7IP2, SLC39A7, CIC, CCDC71, YIF1B, PALM, CASTOR1, MYDGF, SHB, GAA, WBP1L, GNB2, VAX2, TSHZ3, ADAMTS2, PDLIM2, C1orf53, SEC61A1, EVI5L, FBXL8, TSPAN17, RER1, PTTG1IP
